Basal keratinocyte, Skin
Mus musculus, CellMarker 2.0

Papers: The serine proteases dipeptidyl-peptidase 4 and urokinase are key molecules in human and mouse scar formation. Nature communications 2021 (PMID 34716325)
Tissue: Skin
Condition: normal

Marker genes (1):
- Krt5 (keratin 5): experiment (PMID 34716325)
